DCTN5 (Homo sapiens): relations recorded in curated interaction databases

DCTN5 interacts with ACBD3 (BioGRID) [PMID 35831314]; ACTB (BioGRID) [PMID 35271311]; ACTG1 (BioGRID) [PMID 35271311]; ACTR10 (BioGRID) [PMID 33961781]; ACTR1A (IntAct/BioGRID) [PMID 20360068, 26344197, 33961781, 35831314]; ACTR1B (IntAct/BioGRID) [PMID 26186194, 26344197, 28514442, 33961781, 35831314]; BTN2A1 (HPRD) [PMID 16189514]; CAPZA1 (BioGRID) [PMID 33961781]; CAPZA2 (IntAct/BioGRID) [PMID 26186194, 26496610, 28514442, 33961781]; CAPZB (BioGRID) [PMID 33961781, 35271311]; CCDC120 (IntAct/BioGRID) [PMID 28514442, 33961781]; CCT2 (BioGRID) [PMID 33961781]; CCT6B (BioGRID) [PMID 33961781]; CLIP1 (BioGRID) [PMID 35271311]; COPA (BioGRID) [PMID 35831314]; COPB2 (BioGRID) [PMID 35831314]; COPE (BioGRID) [PMID 27684187]; CPVL (BioGRID) [PMID 33961781]; CRNN (BioGRID) [PMID 33961781]; CSPP1 (IntAct/BioGRID) [PMID 26186194, 28514442]; CXCL14 (BioGRID) [PMID 33961781]; DBN1 (IntAct/BioGRID) [PMID 26496610]; DCTN1 (IntAct/BioGRID) [PMID 26638075, 28514442, 33961781, 35831314]; DCTN2 (IntAct/BioGRID) [PMID 26186194, 26344197, 27173435, 28514442, 33961781, 35271311 and 1 more]; DCTN3 (BioGRID) [PMID 33961781].
DCTN5 interacts with DCTN4 (BioGRID) [PMID 26344197, 33961781]; DCTN6 (IntAct/BioGRID) [PMID 26344197, 28514442, 33961781]; DEFB127 (IntAct/BioGRID) [PMID 28514442, 33961781]; DYNC1H1 (IntAct/BioGRID) [PMID 26496610]; DYNC1LI1 (BioGRID) [PMID 35271311]; DYNLL1 (IntAct/BioGRID) [PMID 32296183]; ELP1 (BioGRID) [PMID 35831314]; ESR1 (IntAct/BioGRID) [PMID 31527615]; ESR2 (BioGRID) [PMID 29509190]; FATE1 (IntAct/BioGRID) [PMID 25416956]; FNBP1 (BioGRID) [PMID 35831314]; GSN (BioGRID) [PMID 33961781]; H3C13 (BioGRID) [PMID 35831314]; H3C14 (BioGRID) [PMID 35831314]; H3C15 (BioGRID) [PMID 35831314]; HARS1 (BioGRID) [PMID 35831314]; HDAC2 (BioGRID) [PMID 35831314]; HNF4A (BIND) [PMID 14988562]; HNRNPU (BioGRID) [PMID 35831314]; IL17B (BioGRID) [PMID 33961781]; INAVA (IntAct/BioGRID) [PMID 28514442, 33961781]; INTS3 (BioGRID) [PMID 35831314]; KLHL2 (IntAct/BioGRID) [PMID 28514442, 33961781]; KPNA2 (BioGRID) [PMID 35831314]; LAMP1 (BioGRID) [PMID 35271311].
DCTN5 interacts with MAPRE1 (BioGRID) [PMID 35271311]; MAPT (IntAct) [PMID 35063084]; MCM6 (BioGRID) [PMID 35831314]; MCM7 (BioGRID) [PMID 35831314]; MED22 (BioGRID) [PMID 33961781]; MEPCE (BioGRID) [PMID 29845934]; MIS18A (IntAct/BioGRID) [PMID 28514442, 33961781]; N4BP2L1 (BioGRID) [PMID 33961781]; NASP (BioGRID) [PMID 35831314]; NCAPD2 (BioGRID) [PMID 35831314]; NCAPH (BioGRID) [PMID 35831314]; NINL (IntAct/BioGRID) [PMID 16189514, 26485645]; PDGFD (IntAct/BioGRID) [PMID 28514442, 33961781]; PLEKHA4 (BioGRID) [PMID 31091453]; PMEPA1 (BioGRID) [PMID 28218281]; PPP4R3A (BioGRID) [PMID 35831314]; PREP (BioGRID) [PMID 35831314]; PRKCSH (BioGRID) [PMID 35831314]; PRKN (BioGRID) [PMID 35256949]; PRMT5 (BioGRID) [PMID 35831314]; PSME1 (BioGRID) [PMID 35831314]; PTGES3 (BioGRID) [PMID 35831314]; RBPMS (IntAct/BioGRID) [PMID 25416956]; RIC8A (IntAct/BioGRID) [PMID 28514442]; RPS6KA2 (BioGRID) [PMID 33961781].
DCTN5 interacts with SEPTIN14 (BioGRID) [PMID 33961781]; SLC4A1AP (BioGRID) [PMID 35831314]; SMC4 (BioGRID) [PMID 35831314]; TBK1 (BioGRID) [PMID 37506885]; TCP1 (BioGRID) [PMID 33961781]; TPM3 (BioGRID) [PMID 35831314]; TRIM28 (BioGRID) [PMID 29955894]; TUBB8 (BioGRID) [PMID 33961781]; TXN (BioGRID) [PMID 35831314]; UQCRH (IntAct/BioGRID) [PMID 28514442, 33961781]; USP47 (BioGRID) [PMID 35831314]; USP5 (BioGRID) [PMID 35831314]; WDHD1 (BioGRID) [PMID 35831314]; ZRANB1 (BioGRID) [PMID 33853758, 35944360].